Organism: Homo sapiens
Source: DSigDB
Evidence: text mining of abstracts

Genes named with it (44):
- LEP (leptin): PMID 23838698, 23932299, 20500101, 23580952, 22419724, 20417876
- NR5A1 (nuclear receptor subfamily 5 group A member 1): PMID 23125070, 23125070, 22155568, 21214500, 20178799
- IL6 (interleukin 6): PMID 21525625, 22213519, 21349782, 22752961, 22752961, 22480516
- SIL1 (SIL1 nucleotide exchange factor): PMID 22893695, 21705051, 21163607, 22872763, 20962252, 23295288
- FSHR (follicle stimulating hormone receptor): PMID 20064870, 24285681, 21163607, 20962252, 21177793, 21762653
- HSD3B1 (hydroxy-delta-5-steroid dehydrogenase, 3 beta- and steroid delta-isomerase 1): PMID 22087026, 23948739, 22837477, 23680257, 21185375, 20035104
- CYP21A2 (cytochrome P450 family 21 subfamily A member 2): PMID 22974828, 22065901, 22508345, 21660369, 20357427, 22672867
- HSD17B3 (hydroxysteroid 17-beta dehydrogenase 3): PMID 22876557, 22876557, 22578489, 23125070, 23796702, 23796702
- IRS4 (insulin receptor substrate 4): PMID 23401596, 23401596, 20012307, 20012307, 21228340, 23697264
- CYB5A (cytochrome b5 type A): PMID 21864136, 21185375, 21185375, 24793988, 24793988
- SHBG (sex hormone binding globulin): PMID 20299156, 24692288, 24708936, 22162468, 23651625, 23102586
- GGH (gamma-glutamyl hydrolase): PMID 23147876, 22483799, 23891385, 24012727, 20884032, 23565405
- CYREN (cell cycle regulator of NHEJ): PMID 21321567, 20569103, 23435447, 20213599, 23565405, 23295288
- ESR1 (estrogen receptor 1): PMID 22021168, 20683693, 22339988, 23318878, 22550166, 22859269
- PPIG (peptidylprolyl isomerase G): PMID 24681204, 20064870, 23845281, 20432817, 20024693, 21693041
- DECR1 (2,4-dienoyl-CoA reductase 1): PMID 21299452, 20522127, 24630560, 21214500, 22214983, 21440566
- AKR1B1 (aldo-keto reductase family 1 member B): PMID 23871777, 20412448, 20683693, 22578489, 22179832, 22659250
- TNF (tumor necrosis factor): PMID 24512496, 22045316, 22872763, 22359978, 22480516, 22480516
- CYTL1 (cytokine like 1): PMID 21950117, 24259377, 24434282, 22645509, 23688130
- CYP11A1 (cytochrome P450 family 11 subfamily A member 1): PMID 19100535, 23661390, 22087026, 22082494, 20035104, 22467494
- PRL (prolactin): PMID 21621605, 24371442, 22948504, 24586293, 22831903, 22404257
- HSD17B6 (hydroxysteroid 17-beta dehydrogenase 6): PMID 20607749, 22273564, 21918127, 21622796, 21843508, 21164260
- TYRP1 (tyrosinase related protein 1): PMID 22237714, 22648908, 23557689, 20598902, 19863577, 24419495
- POMC (proopiomelanocortin): PMID 23176413, 22065901, 22672867, 22088317, 20871859, 21214500
- CYGB (cytoglobin): PMID 20699380, 20453159, 19100535, 19808095, 21392520, 22800812
- HSD11B1 (hydroxysteroid 11-beta dehydrogenase 1): PMID 24381122, 20012307, 22811306, 24105072, 24510971, 24814528
- CDT1 (chromatin licensing and DNA replication factor 1): PMID 23433069, 22087026, 20178799, 20178799, 22342274, 20962252
- PCOS1 (polycystic ovary syndrome 1): PMID 22286802, 24992782, 24639712, 20591584, 22462015, 24260388
- CYP2B6 (cytochrome P450 family 2 subfamily B member 6): PMID 21392520, 20385561, 24630560, 21615185, 20433862, 24987273
- PNPLA3 (patatin like domain 3, 1-acylglycerol-3-phosphate O-acyltransferase): PMID 24790602, 24549596, 20576113, 20096895, 22796157, 22342274
- CYP17A1 (cytochrome P450 family 17 subfamily A member 1): PMID 20963569, 20699380, 24314739, 24451217, 22087261, 22087261
- IGFBP1 (insulin like growth factor binding protein 1): PMID 23199747, 22418778, 23147876, 22420492, 21485085, 24267731
- HSD11B2 (hydroxysteroid 11-beta dehydrogenase 2): PMID 22262841, 23485106, 22106846, 22532378, 22532378, 23770322
- CCNL2 (cyclin L2): PMID 21871953, 22872763, 20962252, 23038793, 23152920, 23859637
- BRD2 (bromodomain containing 2): PMID 21779785, 23904283, 22948766, 21046485, 22286802, 19497023
- SULT2A1 (sulfotransferase family 2A member 1): PMID 23093700, 24776621, 21140467, 22670694, 20453465, 23453988
- GCK (glucokinase): PMID 22910261, 22179832, 20687212, 24637537, 20534728, 20202011
- SCN5A (sodium voltage-gated channel alpha subunit 5): PMID 19361798, 20236862, 22473395, 21782514, 23019297, 22313871
- CPB1 (carboxypeptidase B1): PMID 20024693, 20420936, 20420936, 22654799, 20615422, 20615422
- STAR (steroidogenic acute regulatory protein): PMID 22712718, 22082494, 22467494, 22342274, 21514315, 23707772
- RLF (RLF zinc finger): PMID 23028064, 23028064, 23115068, 21559465, 23530236
- INS (insulin): PMID 21970600, 20453465, 22088317, 20956435, 22648908, 20716612
- HSD17B1 (hydroxysteroid 17-beta dehydrogenase 1): PMID 23898489, 22837477, 22889882, 22176788, 21087665, 21087665
- CYP2C8 (cytochrome P450 family 2 subfamily C member 8): PMID 22001251, 23484106, 21054398, 19100535, 20385561, 20064870

Compound: androstenedione
